microRNA set: GO0005834 heterotrimeric g protein complex
Species: Mus musculus
Database: miEAA, miRWalk GO mature

microRNAs (21):
mmu-miR-541-5p, mmu-miR-301b-3p, mmu-miR-324-3p, mmu-miR-181a-5p, mmu-miR-19b-3p, mmu-miR-134-5p, mmu-miR-24-3p, mmu-miR-190a-5p, mmu-miR-26a-5p, mmu-miR-17-5p, mmu-miR-15a-5p, mmu-miR-451a, mmu-let-7b-5p, mmu-miR-34b-5p, mmu-miR-136-5p, mmu-miR-425-5p, mmu-miR-124-3p, mmu-miR-30e-5p, mmu-miR-149-5p, mmu-miR-9-5p, mmu-miR-7b-5p
